P02740 De novo pyrimidine ribonucleotides biosythesis
Homo sapiens, miEAA, miRWalk Pathways mature

microRNAs (30):
hsa-miR-92b-3p, hsa-miR-1260b, hsa-miR-221-3p, hsa-miR-3176, hsa-miR-34a-5p, hsa-miR-1-3p, hsa-miR-1229-3p, hsa-miR-27a-3p, hsa-let-7b-5p, hsa-miR-3200-3p, hsa-miR-484, hsa-miR-320a-3p, hsa-miR-615-3p, hsa-miR-455-3p, hsa-miR-423-5p, hsa-miR-324-5p, hsa-miR-450b-5p, hsa-miR-301a-3p, hsa-miR-26b-5p, hsa-miR-125b-5p, hsa-miR-92a-3p, hsa-miR-331-3p, hsa-miR-192-5p, hsa-miR-124-3p, hsa-miR-505-5p,
hsa-miR-17-5p, hsa-miR-186-5p, hsa-miR-122-5p, hsa-miR-197-3p, hsa-miR-125a-5p
